Organism: Pristionchus pacificus
Source: WormBase anatomy annotations

Genes expressed here (1):
- Ppa-nas-6: WBPaper00066305

Structure: mc2
marginal cell, type 2.
Identifier: WBbt:0003708
Parent terms: is a marginal cell; part of terminal bulb
